PMC7838273-42003 2020 1642 MOESM5 ESM.xlsx-Foglio1-UP
Homo sapiens, Enrichr library Rummagene signatures

Study: PMC7838273
Set type: gene sets mined from supplementary tables of open-access papers
Resource: https://rummagene.com/

Labelled up (1737):
LGR5, DRD5, ZNF99, SAMSN1, MBNL2, NPNT, PREX2, TENM2, ACTN1, PARM1, CD79B, HLF, PYGM, TNS1, B4GALNT1, MB21D2, PLA2G4A, TCAF2C, RCAN2, HMCN1, TGFB1I1, SAMD14, DIXDC1, AVPR2, CFD,
LRRC17, MEOX1, SLC8A1, WNT2, IFFO1, TNFRSF1B, ACTN2, FSD2, CNTNAP1, DAPP1, GJC1, MMP14, FBLN5, TTC28, ELMOD1, SLC9B2, MEGF10, ATP1B4, CORO2B, UCHL1, TINCR, KLF4, FBXO40, SERPINF1, FIBIN,
RASL12, ASAP1, CMKLR1, IQSEC3, NEDD4, RGS6, SCN7A, AVPR1A, CCL4L2, STK26, RHOBTB1, HMGCLL1, IL33R, GRID1, CHST5, ANGPT1, SV2A, GALNT13, PCDHAC2, PLEKHH2, CLU, TLR4, PLCL2, CCDC181, COL15A1,
REM1, HAS2, PCDHGA3, EPHB1, ZCCHC24, SEMA3C, ROBO4, FBXO17, BRINP2, MAOB, FMNL3, ZNF729, SPARC, AQP5, EPB41L3, PRRG1, FZD7, ANKRD2, GAB4, KLF12, LRRC4, NAV1, ZC4H2, CAVIN3, RGS7BP,
KCNIP1, CTSK, GLIS3, CTF1, NRXN2, PRELP, VSIR, WSCD2, DCHS1, NES, MCAM, PRDM6, IL6ST, RGS22, SLC1A7, GSN, CEND1, CXCR4, EYA4, EMP3, NOG, FOXF2, FOXI2, APOBEC3F, BST2,
COLEC10, TTYH2, LMCD1, UGT3A2, LDB3, HYCC1, NXPH3, TAMALIN, HIGD1B, SPRY1, ISL2, FAM90A14, TENT5B, GSTM3, NR5A2, PRRX2, DES, TVP23A, FAT4, ASTN1, FGF10, CNN1, SPARCL1, GRIA3, B3GALT2,
PNMA8B, PDLIM3, DPYSL3, GLDN, GPR161, MAMLD1, SCN4A, OSR1, IRAK3, C1QL1, TMEM200B, PALMD, PI15, CDH5, CD28, EGFLAM, ST6GALNAC3, EHD2, SLFN12, PRKG1, TSPAN2, PGR, NPR1, MYLK, GPR3,
COX7A1, MSN, HAAO, CLEC9A, ICAM2, FLNC, KCNA7, SH3BGRL, TPSG1, ETS1, PDZRN4, ABCC9, MT2A, MXRA7, GAB3, IGSF10, CALHM2, ASB2, KCNB1, ISL1, PLCG2, ANGPT4, SLC2A3, XAF1, HSD11B1,
PLK3, NRCAM, CBLN4, SLC5A7, IRAG2, GPM6A, JPH4, MLC1, GIPC3, TGFBR2, LAMA4, KSR1, RBMS1, EGR2, ARHGEF15, SACS, CH25H, MUSTN1, ABI3BP, BTBD19, LSAMP, PAPPA, TLE4, LRCH2, RFTN1,
SPOCK3, LONRF3, KLF7, SEMA3A, PIPOX, RFTN2, MMP28, ELN, ROBO2, AFF2, CYTL1, LRP1B, NID1, NRAP, LCN6, MMRN2, DMRT2, RNF112, PTN, KIAA0408, GPM6B, SERPINB9, KCNJ8, SOD3, QPRT,
TNNI1, BMP5, CCDC8, GALNT15, KNDC1, S1PR3, MFGE8, SELE, OLFM1, GFOD1, FKBP7, EPHA4, STOM, VEGFC, TNIK, KLHL14, PLAUR, GIMAP8, CD34, PRSS35, GJD3, RIMS4, GPR4, METTL24, NOVA2,
CCN1, FRMPD4, HHIPL2, DBX2, SORCS2, TM6SF2, RARB, FAM20A, SLIT3, COL25A1, CDKN2A, AFF3, ZNF831, NIPSNAP3B, NHSL2, FHL1, RTP1, TMTC1, ABCD2, PHLDA1, TGFB3, GBP2, HRCT1, MAL, ABLIM1,
CCDC88A, SUSD2, CD44, RAB40AL, NOVA1, ADRA1B, CAVIN1, BMP4, ST8SIA4, SLC38A4, LDB2, KCNT2, ITGA9, ACP7, CPT1C, PPP1R14A, OGN, AOX1, SEMA3G, KIAA1614, COL6A2, SERPINE2, C1QTNF2, ZNF536, ZCCHC18,
S100A6, FXYD6, SLC35G2, LRRC2, SETBP1, ADGRD1, FAM90A2P, HIC1, STUM, IFI27L2, HKDC1, TCF7L1, ANKRD35, FAM90A26, IFI27L1, PLEKHA2, PITX2, OLFML2A, PLEKHG1, TAFA1, KCNAB1, ANO5, ATP2B4, MGARP, AQP7B,
LCN10, RHOJ, TIMP2, GYPB, TEK, BMERB1, GPER1, LY6G6D, NCAM2, EMP1, ARHGAP15, FBN1, MSRB3, FGL2, FAM90A17, DOCK3, FNDC5, LTBP1, SPRED1, SCG5, QSER1, FLRT2, FIGN, TIAM1, FBN2,
PLN, PIEZO2, PRRT4, FABP7, GADD45B, TUBA1A, GEM, MAP3K20, WFDC1, SYT15B, HAPLN1, RGS9, CEP126, DMGDH, CA3, LHFPL2, CNRIP1, PI16, LGI3, PRIMA1, FAM90A5, KCNH2, GJA4, TRPV2, SGCE,
ACTA1, KLHL4, IP6K3, KITLG, ITGA1, ASCL4, PCARE, PID1, DZIP1L, FLNA, TNNI2, VCAM1, STARD8, A2M, PCOLCE2, NECAB1, ZNF880, PRKAR2B, SPON1, DPYD, TWIST2, TINAGL1, EDNRA, NODAL, ST3GAL5,
BMX, TBX5, TMEM132B, ABCA8, NCAM1, DNAJB4, GPHA2, LIMS2, GRIK3, NKG7, RAB9B, PGAP4, ITPR1, TMEM132C, DGKG, FBXL7, PRCD, ARSI, ITPRID2, UNC5C, PRPH2, CAV2, GPR183, DMPK, HRH2,
TMEM233, ALKAL1, AQP7P3, FUT9, NID2, CHST3, NIPAL4, CRYGD, CD8A, PAPLN, IGFBP6, PDE1C, CTSC, GRIP2, SVIL, DSCAML1, GPR42, ZNF91, DIPK2B, RXRG, CD93, RASGRP2, TGFBI, ELAVL3, HGF,
PHLDB1, SLC46A3, JAKMIP2, ALDH2, MRAS, TSLP, TNNC1, GIPC2, ZNF804A, PDGFD, COL16A1, KCNQ4, NXPE3, ADAMTS4, AMOTL2, PCDH11Y, BEND6, DDR2, OCA2, EGR1, RBFOX1, HHATL, MNDA, MYORG, FAM90A8,
SGCA, GYPE, TAL1, ARAP3, ADAMTS19, CDH11, KCNQ5, PTPRB, AFAP1L2, JPH2, CD37, ADCY3, SAMD12, LRRN4CL, DRD2, SYT15, GPR153, NYAP1, ITIH5, REP15, RUSC2, GPR155, FAM90A15, COPZ2, FGF2,
LEFTY2, SACK1D, ARHGEF17, HSPB3, ZCCHC12, FLT1, PDLIM7, TACR2, MYL11, ZNF521, VAT1L, CCN2, SELP, RAMP2, PDE2A, PSD, FAM162B, CCDC89, COL27A1, CLEC1A, FXYD1, DDN, ADAMTS15, TCAF2, APOBEC3D,
CRTAM, PRTG, RIMS3, AOC3, MARVELD1, MEIS2, ZNF208, DTNA, BHMT2, EID3, HBEGF, LRRK2, PCDH19, HACD4, HOGA1, CD96, SSTR2, DNM3, EMILIN1, CCDC69, RDH5, COL5A3, CRYAB, AHR, MOB3B,
ZNF365, CALCRL, TCF21, LRFN5, TAGLN, CABP1, ANTXR2, HSPB7, CAP2, ID4, SLC2A14, IGDCC4, ZIK1, FOSL1, KCNF1, HS3ST3A1, COL6A3, SCUBE3, PCDHGC5, JCAD, RIPOR3, NLGN1, NAALAD2, SNAP25, HOXA7,
SH2D3C, GIMAP5, AMPD1, ADGRL4, CDH17, GRIA1, TNNT3, FXYD6P3, PTGER2, GATA6, PLCD4, LRRN3, C1R, RBFOX3, TRO, FRRS1L, CLIC6, UGT3A1, DOK5, NR4A3, DNASE1L3, CCN4, CYYR1, CNTN4, LAMA2,
FERMT2, SCN5A, TRDN, CLEC3B, FAM107A, BNC2, COX4I2, NR3C2, RBM24, ENPEP, PODN, FAM110D, OMD, BMPER, ADGRL3, SEMA3E, MYH1, ACSM5, PNCK, COL3A1, FAR2, MMP3, INPP5D, ALDH1A2, BCAT1,
ABCG2, PHYHD1, PDCD1LG2, MICOS10-NBL1, DUSP26, TMEM37, COL19A1, RUNX3, RND3, EFNA5, IGFBP7, DYNC1I1, PLAC9, SLC2A5, PRUNE2, CACHD1, LGALS1, MYOZ2, AKAP12, STRIP2, COL14A1, MRO, LRRTM3, CCIN, RPRM,
SCIN, PLCD3, GASK1A, HDC, TIMP3, ITGA8, QSOX1, ADAM19, EPS8, VWA5A, DRD1, ANKRD1, POU3F1, RCOR2, ADAMTS12, GZMK, ACAA2, TNFRSF11B, DNM1, DRP2, TNMD, OLFML2B, TCEAL7, AQP1, IFIT2,
CCDC3, UST, GPBAR1, PLCL1, NRG2, SLC16A2, RIN3, PDLIM1, MKX, MITF, S1PR2, APOBEC3B, NGF, CCL5, PLTP, ADAMTS1, LGR6, INHBE, EDNRB, GNAZ, ZNF711, PDE7B, TMEM108, HOXC10, COL5A2,
KCTD16, BDNF, SH3PXD2B, RHBDL3, RASGRP4, RGS1, SMTNL2, DUSP19, CEMIP, TMOD4, PTPN21, MYO18B, EMILIN3, ADH1A, FLI1, SLIT2, DCN, EGR3, HES5, C1QL3, KIRREL1, SCARA3, CST7, KERA, KLF8,
NKAPL, SEMA5A, MFAP2, ATAD1, CYB5R2, SEC23A, NLRP1, FAIM2, HRC, GFPT2, SYNE3, ARHGAP20, CAMK1G, GGT5, CCL4L1, C1QTNF1, TFPI, ACKR3, ABCG4, CELF2, ANK2, MYLK3, ITPKA, ADAMTS9, NMUR1,
ITGB1BP2, ANO6, OSR2, AP1S2, RSPO1, GATM, SH3BGR, LIPC, C1QTNF9, LPP, CACNA1A, FOLR2, MTTP, CDKL1, DENND2A, MYOC, ARMH4, LPAR1, CDH20, COL4A4, ITM2A, GLRB, CCDC158, GLT8D2, NACAD,
HSPB8, F13A1, CFH, CMTM5, FILIP1L, AQP7, MYOF, CYGB, FAM90A10, CD69, TSPAN7, FEZ1, POLR2M, CAMK2A, SCN4B, NBL1, PLEKHG2, DLC1, MYH7, ITGA7, BCHE, RTL5, PDE4C, PMP22, PYHIN1,
OPCML, PLAG1, PGM5, CREB5, FAM184A, PCDH18, MYLK2, EPHA7, TRIM63, PRRX1, FREM2, FOXD2, PNMA2, TMEM200A, PPP1R1C, ATP1B2, TPSAB1, VGLL3, F8, RGS5, IFIT1, FAM90A22, PAMR1, GPR20, RASGRF2,
PTEN, KIAA1755, GPX7, CRHBP, HIF3A, SPART, RBP4, MPP2, MIPEP, SLC16A7, ZNF423, SFRP2, CPA3, PHYHIPL, MS4A2, ABRA, THBS1, PDE5A, AKAP6, ARL4A, SAMD9L, STAC, COL4A6, SNAI2, ITK,
MICU3, SEMA3D, ACSS3, MEOX2, SMOC1, MAP1A, CDC42EP3, KCNH4, SLC2A4, MAP7D3, SLC24A3, FHOD3, TCAP, L1TD1, HSPB2, EPB41L2, MCF2, PCDH11X, FAM163A, AXL, SPTB, SYNPO2L, NTF3, SEC14L5, LTBP4,
PCDHB15, SPEG, APOBEC3G, SEMA6D, PRICKLE1, SFXN3, UNC45B, CRISPLD2, BAALC, CFL2, KCTD17, SGCD, TMIE, GCNT4, KCNH1, S100A16, ACSL4, SLFN11, SMTN, ZEB2, SORBS1, CLIP3, TEAD1, TRPC1, USHBP1,
CAV3, TRPM3, PPP1R12B, LINGO2, CIBAR1, TTBK1, SLC16A4, COLEC11, PRNP, HEPH, MATN3, DACT3, SOX17, PLS3, KCNS2, GXYLT2, TM6SF1, MYCT1, APOB, BTK, COL5A1, TBX2, TIE1, HEG1, SERPING1,
PLVAP, ACTC1, ARL4D, COL6A1, SBSPON, TRAT1, LMOD3, RRAD, SLMAP, CDKN2B, SLC47A2, PALM2AKAP2, VIT, TCEAL5, S1PR1, CYS1, ZNF366, NTRK1, RBP1, GIMAP7, NKD1, CAPN6, TBXA2R, PRKCQ, OLR1,
TNNI3K, FPGT-TNNI3K, XKR5, SYT1, CNTN2, CLMP, GPC3, P2RX6, COL4A2, ELF4, VSTM2A, KIT, VSTM4, IFI44L, KCNE5, TNXA, RFLNB, CDH2, LSMEM2, FRMD3, GBP1, CHRM2, MRC1, RAB37, FBLN1,
PLXDC2, CORIN, ADAM33, WFIKKN2, PTX3, GIMAP1, HPSE2, MAP3K12, ECRG4, KLHL10, COL8A1, ADAMTSL4, PTGER3, BCL6B, COL13A1, TMEM119, PCDHGA12, ASPA, IGFN1, JAM3, CD40LG, TNFRSF19, NREP, ST8SIA1, CXCL12,
ADCY5, CSPG4, MYOZ1, DLL4, KLHL33, EBF1, RYR1, EFEMP1, TACC1, MMP2, DKK3, ITGA5, PLBD1, PCOLCE, FAM90A9, TAFA2, STX11, LMO3, SLC8A3, RAB40A, CCND2, PROK1, ARHGEF25, RGS18, RGL1,
MYH6, GAS6, TSPAN11, IRAG1, TPM2, RAB40B, TIPE3, APOBEC2, CX3CL1, SLC51B, NT5E, SULF2, MAPRE2, EXTL1, PEAK1, PAK3, TNFSF8, SLC43A3, RCSD1, ASIP, SLCO3A1, MTMR11, BPI, EVI2B, DBNDD2,
CCN5, GPR173, SFRP1, NEXN, KCNJ3, EPB41L4A, TMLHE, KCNMB1, FST, ELANE, FILIP1, CES1P1, SCHIP1, GCOM1, DLK1, HECTD2, OLFML3, ROR1, TRPC4, PRELID2, CHRNA4, NCAPD3, CES1, PKNOX2, CACNG4,
CNR1, SH3PXD2A, IL33, PDE4A, BST1, CDK15, SLC38A5, STARD4, ITPRIP, SRRM3, G0S2, FAM90A18, CTTNBP2, PTGDR, PECAM1, RIPOR2, CHRDL1, CASQ2, C1S, SNTB1, ELMO1, STX2, GNAO1, RASGRF1, KIF26B,
PLPP7, TSPAN18, KLHL38, PRND, SPRY3, DHRS2, ADAMTS8, NAP1L3, FN1, TTN, ADH1C, ARHGAP23, FAM90A24, LIPE, NDP, PEAR1, GAS7, PDGFC, ADAMTSL5, FGFR1, FOXO1, DMC1, CHST6, DOC2B, TSHZ3,
ENPP2, SYT11, CDA, GPR156, IGFBP5, NFATC4, STXBP6, P2RY14, S100A4, NDNF, COL1A1, CARD6, SUSD5, DPF3, SULF1, TMEM47, KBTBD12, ROCK2, ITM2C, PURG, NHS, TMEM71, UBXN10, KIF17, CPNE8,
TRIM9, TGFBR3, AFAP1L1, EYA1, LEPR, HVCN1, PPARG, ADGRL2, CCBE1, SOCS3, PLEKHO1, NOSTRIN, SCRG1, SLFN12L, RARRES2, SHD, TMEM176A, CLIC4, ANGPTL2, PLK2, PCSK5, MGAT3, KIAA1549L, ADCY2, TMEM229A,
PTGS1, RNASE1, KCNA5, XPNPEP2, STK32B, RGN, CCDC136, FHL5, CD200, PLSCR4, ENTPD1, FOXL1, RASSF2, PCDH9, VAMP5, PLEKHO2, SHANK1, MMP17, AMPH, ZEB1, MYADM, SCN2B, SEMA5B, TRHDE, GAB2,
LUM, UNC5B, DPEP2, DHRS9, PNMA1, CA14, DNAJB5, CKM, CCM2L, FAM171A2, DCLK3, GSTM1, GLT1D1, TGFB2, GSTM5, GNG11, MAMSTR, P2RX2, CSDC2, CYP27A1, L3MBTL4, TMEM200C, KCNN3, SLC6A1, FRMD7,
FMN2, CAMK4, EFHD1, RNF122, MASP1, GPRASP1, OLFML1, ASXL3, IGF1, YBX2, TMEM35A, MRC2, GFRA1, TNNT1, GAL3ST4, GPR65, AHNAK2, ARHGEF6, THBD, STON2, KCNMA1, MYH7B, KCNIP3, SYNPO, FGFR4,
ACOX2, GATA5, HOXD13, CLIP4, DPT, RGS4, IL16, CYTIP, CD22, GPRC5B, FHL3, COL8A2, MMP23B, GABRA5, SRL, P2RY10, DIO3, SRPX, SERPINA5, MYL4, ECM1, LGI4, FAM90A27P, ALDH1L2, EDA2R,
CAVIN4, RASGEF1A, PPP2R2B, KCNE3, NCS1, PNMT, CKMT2, ADAMTS18, PDGFRA, FAM90A12, EPHA2, YPEL4, DAAM2, SNCG, GSTM2, FAT3, NNAT, ATRNL1, SLC10A6, LAYN, SAMD4A, TACR1, HPCAL4, GNB4, HSPB6,
ITGAL, IL6, C1QTNF9B, PPIC, APOBEC3H, NFASC, GRK5, KCNT1, CCDC81, LMOD1, RBPMS, LOXL1, ACTG2, MDFIC, HTRA3, FAM90A20, FRZB, LCP2, SYDE1, C1QTNF7, MSC, EVI2A, THY1, FGD5, IFI27,
CDH23, TPSB2, MYOZ3, NR1H4, KDR, LPAR5, ADRA1D, SCUBE1, PPP1R18, ESAM, CNTN1, ADAM22, KCND1, DNAAF9, COL1A2, ADORA1, C7, MAN1A1, PALLD, PGF, SCT, TPM1, BDH2, NRP2, EFEMP2,
INSYN2A, CCDC85A, CRIM1, MPO, CLVS2, EVC2, NELL2, SYNM, CNTNAP4, PCDH10, OSBPL3, SRD5A2, CHMP1B, AEBP1, CCL4, RABGAP1L, CACNG1, SLFN13, CMYA5, IL7R, HSPG2, MAP1B, ITGB3, HPGDS, DUSP6,
DACT1, CASQ1, EHHADH, FAM90A19, DDIT4L, RGMA, RSPO2, SRGN, FAM90A1, PRKG2, MYZAP, MAMDC2, EFS, PENK, SLC47A1, SHROOM4, RBM20, POPDC2, SGCG, ADRB3, BOC, HAPLN4, KRT9, CYP26B1, VIM,
MYH3, F7, NAV2, CAV1, TMEM273, FOXC2, SLC15A3, CAVIN2, CDIN1, LAX1, PDE1B, LRRC3B, TMEM100, NLGN3, GAPT, PTH1R, FAM90A16, ARID5A, ATOH8, PDGFRB, ZNF469, FCHSD2, IER5, HEYL, GADL1,
GPR34, RYR2, EPAS1, KY, FAM124B, WWTR1, PPP1R3C, CA12, EGFL6, ADRA2B, ST3GAL1, GLIS1, CNTFR, PLPP3, GGTA1, FGF9, USP2, ANO4, GLIS2, NIPSNAP3A, TNNC2, ADCY4, RECK, FAM184B, HPGD,
ANXA6, KCNA3, GABRB2, EOGT, CPED1, IGSF1, IL21R, FAM90A7, PTGDS, PTHLH, LRRC32, CPNE5, IL10RA, PTGIS, GCK, TNC, GPIHBP1, NRK, TLN1, CD3E, FOXF1, PPP1R1A, MTCL3, DOCK11, ADAMTSL3,
ZNF655, LHFPL6, FAM90A13, TSKS, HHIP, FAM124A, SORCS1, GPLD1, RHOF, ADAMTS5, RGS13, RAPGEF4, MATN2, DPYSL2, CRTAC1, BTNL9, LOXL2, SLCO2A1, ANKRD45, MYL9, KATNAL1, ZFPM2, SYPL2, FMO1, SH3GL3,
GIMAP4, B3GNT7, FOSB, GBP3, PLXND1, CD248, ADAMTS10, PRICKLE2, ACTA2, GDF10, PALD1, SPRY2, RASAL2, CD48, IL34, FBLN2, SSPN, ANKRD53, LDAH, SLN, EPHA3, TAGAP, STC1, SLAMF6, SLCO2B1,
MMP16, ECSCR, DZIP1, CACNA2D3, F10, SERPINB1, TLDC2, GLI1, ITSN1, MYOM1, MYL3, JAZF1, FAM90A23, INSYN1, CYP11A1, TRPC6, PTCH2, IGF2, PRKCB, TNXB, MYOM2, FABP3, MAB21L1, PNMA8A, FOLR3,
SLC16A9, CERK, ZBTB47, APOLD1, RUNDC3B, ASB5, IFIT1B, KBTBD8, TNNT2, PPARGC1A, CCDC178, CORO1C, SOX5, CD33, EDIL3, CCDC80, CSF1, VCL, ADH1B, MYL2, MEF2C, BCL6, FRMD6, ARHGAP10, SLITRK6,
MYOM3, NTRK2, GNAL, GLI2, PRKCA, ARHGAP24, RASIP1, SCARA5, REEP2, MEIS1, ADGRB3, DCHS2, SERPINE1, WIPF3, FFAR3, ABCA6, NYNRIN, SERP2, ZNF516, SSC5D, GYPC, GFRA2, B4GALT6, TMEM158, FXYD5,
SYNPO2, SYNDIG1, GYPA, ARHGAP31, EMCN, SGCB, MYOCD, XIRP1, RUNX1T1, DMD, ETV5, CALHM5, CPEB1, SOX15, PKIG, NAALADL1, LARGE1, IGFBP4, CPVL, WNK1, TRNP1, FLT4, FAXDC2, ADAMTS2, MYH2,
MYH11, HSPA12B, RNF150, RCAN1, COLGALT2, CHSY3, FSTL3, ADGRA2, CD300LG, TBX4, ACVRL1, RND2, NEGR1, STK33, EMX2, CALD1, SMPX, CHRNA1, LAMB1, CSRP1, BEND5, NEURL1B, IGF2BP2, MYOT, KLHL41,
MT1X, S100A3, TMEM106A, SYN1, SHE, GSTM4, FGF7, FER, UBE2QL1, NPR2, SLC35F4, WIPF1, KANK2, ATP1A2, ENO2, BDKRB2, KLHL30, ALKAL2, ADRA1A, RAB31, WNT2B, RTL9, CSF2RA, SIX2, COL4A1,
RAB34, THSD1, ESPNL, ECM2, DYSF, CLEC14A, CALB2, GNG2, COL4A3, HTR2A, MFAP4, JAM2, CACNA1H, SIGLEC6, ISLR, EBF3, RBPMS2, LOXL3, PIWIL2, ANGPTL1, CHN1, GJA5, INMT, PCDHGA2, NTRK3,
GSDME, LYVE1, MRGPRF, CXCL13, GPX8, RBMS3, ZNF107, KALRN, HPD, ARL10, CAND2, TCF4
